elbow mesenchyme
Mus musculus, Alliance of Genome Resources curated wild-type expression

Identifier: EMAPA:17416
Parent terms: is a forelimb mesenchyme; part of elbow
Child terms with annotated genes: elbow joint primordium (17); elbow rest of mesenchyme (2)
Aspect: anatomical structure

Genes expressed here (12):
- Aldh1a3 (aldehyde dehydrogenase family 1, subfamily A3): (TS23, RNA in situ) PMID:21267068
- Atp6v1b1 (ATPase, H+ transporting, lysosomal V1 subunit B1): (TS23, RNA in situ) PMID:21267068
- Egfr (epidermal growth factor receptor): (TS23, RNA in situ) PMID:21267068
- Fgf6 (fibroblast growth factor 6): (TS22, RNA in situ) PMID:8223280
- Hoxa10 (homeobox A10): (TS23, RNA in situ) PMID:21267068
- Hoxa11 (homeobox A11): (TS23, RNA in situ) PMID:21267068
- Mmp9 (matrix metallopeptidase 9): (TS23, RNA in situ) PMID:21267068
- Pamr1 (peptidase domain containing associated with muscle regeneration 1): (TS23, RNA in situ) PMID:21267068
- Pdgfc (platelet-derived growth factor, C polypeptide): (TS23, RNA in situ) PMID:21267068
- Prrx1 (paired related homeobox 1): (TS24, immunohistochemistry) PMID:31278164
- Satb2 (special AT-rich sequence binding protein 2): (TS23, RNA in situ) PMID:21267068
- Trps1 (transcriptional repressor GATA binding 1): (TS20, RNA in situ) PMID:14516672

Further genes annotated to more specific terms (18):
- Pax1 (paired box 1)
- Sulf2 (sulfatase 2)
- Arsi (arylsulfatase i)
- Arsj (arylsulfatase J)
- Col2a1 (collagen, type II, alpha 1)
- Gdf6 (growth differentiation factor 6)
- Osr1 (odd-skipped related transcription factor 1)
- Enpp2 (ectonucleotide pyrophosphatase/phosphodiesterase 2)
- Htra1 (HtrA serine peptidase 1)
- Wnt9a (WNT family member 9A)
- Cd44 (CD44 antigen)
- Sulf1 (sulfatase 1)
- Fgf18 (fibroblast growth factor 18)
- Gdf5 (growth differentiation factor 5)
- Chrd (chordin)
- Dcx (doublecortin)
- Osr2 (odd-skipped related 2)
- Itgb1bp2 (integrin beta 1 binding protein 2)
